SERINC1 (Homo sapiens): relations recorded in MSigDB transcription factor motif sets

SERINC1 has its expression controlled by E4F1; GABPA; GABPB2.